Organism: Rattus norvegicus
Source: Alliance of Genome Resources disease annotations
Evidence codes: IEA electronic annotation

Associated genes (1):
- Slc5a7 (solute carrier family 5 member 7): implicated via orthology, IEA based on SLC5A7 (Hsa)

Disease: autosomal dominant distal hereditary motor neuronopathy 7
An autosomal dominant distal hereditary motor neuronopathy that is characterized by slowly progressive distal atrophy and weakness affecting first the upper limbs and later the lower limbs and vocal cord paresis and that has material basis in heterozygous mutation in the SLC5A7 gene on 2q12.3.
Identifier: DOID:0111199
Synonyms: dHMN7; DHMN7A; DHMNVP; DHMNVPy; distal hereditary motor neuronopathy, Harding type VIIA; distal hereditary motor neuronopathy type 7
Parent terms: is a autosomal dominant distal hereditary motor neuronopathy; is a motor peripheral neuropathy; is a Vocal Cord Paralysis
